microRNA: mmu-miR-329-5p
Species: Mus musculus
Database: DIANA-TarBase v9

Targets supported by HITS-CLIP (6):
- Kmt2a (lysine (K)-specific methyltransferase 2A)
- Sbno1 (strawberry notch 1)
- Carmil1 (capping protein regulator and myosin 1 linker 1)
- Cfl1 (cofilin 1, non-muscle)
- Samd4b (sterile alpha motif domain containing 4B)
- Aff4 (AF4/FMR2 family, member 4)
